Organism: Homo sapiens
Source: ChEA3 tissue library, osteoblast
Content: genes co-expressed with the factor in samples of this tissue

Co-expressed genes (300):
EBAG9 NDUFA5 UBE2B SPAG7 ITGB1BP1 SEC62 MED4 EIF1 PCNP TMEM242 MTX2 CFAP300 ZCWPW1 LARP7 ECHDC1 GGPS1 RBM18 CDADC1 HNRNPA1L2 ACTR6 SMIM19 C11orf58 WBP4 RNFT1 PIGX
EIF1B UBE2V2 MICU2 BRMS1L CLEC4A MTCP1 CCDC82 C18orf32 C10orf143 ZNG1B PIGF CEP63 CEP15 OCIAD1 ZNF677 CH507-9B2.9 ZNF684 CAAP1 LSM8 MORN2 CFAP36 RFXAP RAP1A EMC2 TNNC2
TBPL1 CCDC152 PYURF RMDN1 BLOC1S2 SMIM15 C1orf54 HMGN3 REXO2 FGFR1OP2 GAS2 PIH1D2 TLCD5 POLR3GL SVIP FRA10AC1 TIMM21 CHMP3 CDNF KCTD6 AP3S1 SFT2D1 LRRC23 SPCS2 DNAJC25-GNG10
CRADD BORCS7 PDCD10 SEPTIN7 RSRC2 CMAS VPS29 ING2 RPL22 GNG10 EIF4EBP3 C2orf76 CETN3 SRP9 LRRC34 AKTIP GOLGA6L9 PRPF38B MIF4GD MDP1 AIMP1 VAMP2 MCUR1 UPF3A PGBD3
DCTN6 NBDY ORMDL1 KRCC1 S100A10 ZNG1A TIMM9 AK6 MBIP NDUFAF4 FAIM PPIG DNAI7 RTRAF PPID ZNF599 UQCC6 PSMA3 MTIF3 ESD TMEM14A RP11-572P18.1 LUC7L3 PSTK SEC61G
TMEM17 MARCHF5 RALYL RWDD4 SNRNP27 UBE2K CTD-2583A14.11 ZNG1E ATP5PF CEP19 HDHD2 LUC7L2 RNF214 PHF24 ZNF501 MCMDC2 SREK1IP1 THAP2 ZCRB1 VTI1B CIRSR ETFRF1 VPS26A MNS1 HSD17B3
FKBP3 PPP2R3C RAB4A NCBP2 AMD1P3 FAM178B POLR2K BLOC1S5-TXNDC5 GTF2H5 KRT17 THOC7 NENF TAPT1 RBIS GET1 CD58 RHEB LYRM7 KLHL2 ARL3 COPS5 GGT2P NMI ZNF877P IFTAP
UBE2A PAX6 HTATSF1 METTL18 FRG1CP DYNC2LI1 RP9P SYF2 SCCPDH CRYZL1 THPO MPC1 RWDD1 SVBP ISCA1 NEGR1 PEX7 ZNF585A KGD4 RAB28 LZIC C1D ANXA1 NOL7 RIOK1
CBY1 WWTR1 CDKL3 VCF2 C10orf71 NAA20 IGIP HNRNPH3 RP11-592N21.1 RPS27 MEP1B ZNF32 EIF2S2 COMMD6 CNIH1 MTRES1 IMMP1L GOLGA6L4 EEF1E1 PPWD1 HPF1 SLC35A1 TIGD4 SPATA31D4 IFT74
HMGB1P17 BRD7 SNHG32 DYNC1LI2 DNAJC21 DNAJC19 LHFPL3 NDUFS4 ZCWPW2 DYNLT2B CMB9-22P13.1 ACADM ZFYVE21 METTL5 RPL17P2 PRSS57 METAP2 SMIM30 AIDA SLC38A8 RP11-432M8.10 SNAPC5 DEMA1 CEP44 TMEM128
RAB40B SEM1 USP12 TUBB8P11 IKZF5 NOX1 ZNF397 RPSAP14 CHCT1 GCSHP5 LRAT EEF1DP4 SF3B6 SCOC CHMP4A NDUFA12 FKBP4P6 CISD2 PPP2CB CELF3 UBE2D1 MTERF3 BCAS2 AK1 CNIH4
SDHD OARD1 COX6C HNRNPKP5 S100A11 ANAPC16 EIF5B AC087499.5 DRD5 CSTA ACOT13 TYW3 GTF3C6 PIGP IFT25 LSM5 POU2F3 TATDN1 DSCR4 ATP5MK TEX101 ATP5F1E RBM25 VAMP4 GTF2A2

Transcription factor: ZNF706 (zinc finger protein 706)
